gamma-aminobutyric acid transmembrane transporter activity
Xenopus laevis, Gene Ontology annotations

Enables the transfer of gamma-aminobutyric acid from one side of a membrane to the other. Gamma-aminobutyric acid is 4-aminobutyrate (GABA).

Identifier: GO:0015185
Synonyms: 4-aminobutanoate transporter activity; 4-aminobutyrate transporter activity; GABA transporter activity
Parent terms: is a amino acid transmembrane transporter activity; is a carboxylic acid transmembrane transporter activity
Child terms with annotated genes: gamma-aminobutyric acid:sodium:chloride symporter activity (3); gamma-aminobutyric acid:proton antiporter activity (1)
Aspect: molecular function
Evidence codes: ISS sequence or structural similarity

Genes annotated directly (1):
- slc32a1.S (solute carrier family 32 member 1 S homeolog): enables, ISS

Further genes annotated to more specific terms (3):
slc6a1l.S, slc6a1.S, slc6a12.L
